Organism: Homo sapiens
Source: Gene Ontology annotations
Aspect: biological process
Evidence codes: IEA electronic annotation

Genes annotated directly (3):
- RNMT (RNA guanine-7 methyltransferase): involved in, IEA
- RAMACL (RNA guanine-7 methyltransferase activating subunit like): involved in, IEA
- RAMAC (RNA guanine-7 methyltransferase activating subunit): involved in, IEA

Complexes and other annotated entities (1):
- mRNA cap guanine-N7 methyltransferase complex: involved in, IEA

GO term: RNA 5'-cap (guanine-N7)-methylation
The process whereby a guanine in 5-cap is methylated at the N7 position of guanine.
Identifier: GO:0106005
Parent terms: is a RNA (guanine-N7)-methylation; part of 7-methylguanosine RNA capping
